microRNA set: androgen catabolic process (GO:0006710)
Species: Homo sapiens
Database: miEAA, GO Annotations indirect mature

microRNAs (15):
- hsa-miR-146a-5p
- hsa-miR-127-5p
- hsa-miR-1-3p
- hsa-miR-19b-3p
- hsa-miR-299-5p
- hsa-miR-98-5p
- hsa-miR-515-5p
- hsa-miR-335-5p
- hsa-miR-106a-5p
- hsa-miR-26b-5p
- hsa-miR-124-3p
- hsa-miR-181b-5p
- hsa-let-7f-5p
- hsa-miR-4262
- hsa-miR-378a-3p
